# Golgi medial cisterna

Organism: Homo sapiens
Source: miEAA, miRPathDB GO Cellular component mature

microRNAs (11):
hsa-miR-1271-3p, hsa-miR-19b-1-5p, hsa-miR-19b-2-5p, hsa-miR-3140-5p, hsa-miR-345-3p, hsa-miR-4319, hsa-miR-4706, hsa-miR-4732-3p, hsa-miR-5189-3p, hsa-miR-550a-3-5p, hsa-miR-550a-5p
